negative regulation of G1 to G0 transition (GO:1903451)
Rattus norvegicus, miEAA, GO Annotations indirect mature

microRNAs (5):
rno-miR-30a-5p, rno-miR-181a-5p, rno-miR-30b-5p, rno-miR-34a-5p, rno-miR-30c-5p
